# KCL22

Organism: Homo sapiens
Source: Harmonizome dataset CCLE Cell Line Gene Expression Profiles
Set type: cell line
Association: gene-cell line associations by differential expression of gene across cell lines
Measurement: gene expression by microarray

A Philadelphia chromosome-positive cell line established from peripheral blood of a patient with chronic myelogenous leukemia in blast crisis. (BRENDA Tissue and Enzyme Source Ontology, BTO_0004137)

High expression (386):
FGF23, STAG2, EIF4EBP1, MMRN1, CEBPE, LPO, ADAMTS20, IRGM, CLEC1B, ZDHHC14, ADGRG3, LOC100506014, TUBE1, OSCAR, RCHY1, KATNA1, REEP4, HPSE, KLRF1, ARHGEF6, MTO1, CDC123, SV2A, CD69, STAT4,
CAPN11, PTBP3, PCDH12, OGFOD1, SOX18, NCAM2, CLEC2B, PRKDC, HSPA6, AFDN, TBXA2R, CST7, PPM1M, DCSTAMP, CSMD3, EBF3, LINC01565, CXCL11, CDCA2, GBP5, MYCT1, LARS1, FDFT1, CALN1, ECSCR,
WAC, ECEL1, XIST, GPR84, ELP3, CELF2, KATNB1, C4orf33, PCM1, IKZF4, GSDMD, LEPROTL1, UBE2W, ESAM, LOC100506405, MAK16, PPP2R2A, MSN, CFAP161, MTHFD1L, CGAS, NUP43, NIPSNAP3B, RNF130, GTSF1,
CA2, FIGN, IL3RA, PTPRA, RANBP9, MYPOP, CDYL, RBM17, XPO7, ZNF792, CCNY, TBXAS1, LOC100505501, DEAF1, FANCE, SDE2, SRD5A3, RSPO2, ERI1, SP7, KCTD15, TPTE2P6, SNRNP48, HSPA9, ANKRD55,
RAB39B, NTNG2, CAMK1, NET1, C5AR1, SOCS1, PBK, BLTP3A, HTN3, GPR171, DKK2, TRDC, APOL4, PRDM13, GP9, ABL1, IARS1, CSNK1A1, HK2, MBNL1, TRIM35, TRPM6, MPIG6B, CARD9, FRG2C,
OSM, HSD17B12, PABPC4L, CISH, CYP4V2, LRRFIP2, ANKFN1, STAB1, KCNJ11, MED30, CCAR2, MCM4, CEP57L1, RXFP1, YME1L1, GP6, RUNX1, SAE1, FAM8A1, TGFBR1, EPRS1, OR2L13, GARS1, ANKRD27, NUDT17,
NOD1, GSR, MCM10, DNAAF3, DENND3, SLC27A2, DYNLT5, CLEC11A, ORAI1, CBS, PTPN11, GFI1B, MTMR7, ERICH4, MAPK14, NRGN, CLEC14A, AGAP2, KCNQ5, RASL10A, FPR2, CYP2E1, SRGAP2, MTA2, HDC,
NUDT19, PYGL, PRRT2, HOPX, MTHFD2, SH2D2A, SOCS2, MISO1, GOLGA7, CARS1, TSEN15, QPCTL, LOC729296, BEND4, SLC26A4, AR, PSAT1, RETN, TMEM272, NHLRC2, GART, LCLAT1, MCEMP1, PYCR2, FLI1,
SOD1, GDI2, SHANK3, HYMAI, EIF3E, LYPLA1, SLC26A9, FAM78A, CCL5, SFMBT2, CETP, NKG7, ZNF549, SDCCAG8, DACH1, PLCH1, NSMAF, GCSAML, MTDH, CARD8, LONRF3, CHCHD7, MARK4, HNRNPH1, B3GNT2,
PDGFRL, SLC39A14, SLC1A5, MIR646HG, HTN1, ERVFRD-1, TBC1D22B, EMILIN2, BCL11A, XPO5, FNTA, IQGAP3, GINS4, SLC7A2, SEMA4D, ITPR1, LENG1, PITRM1, FAM241A, CARNMT1, LOC286367, VAMP4, SNRPA, F13A1, U2AF1L4,
HACD4, NCOA2, CTSG, SLC7A1, LAIR1, GYS2, SLC22A16, RILPL2, HLCS, IRAK3, CDC45, PLRG1, RAVER2, ELMO1, SCLT1, ARFGEF1, TBP, KIF5B, AP2S1, WDR5, STIM1, CHAC1, PSMG1, HCG11, CEACAM21,
TTC7B, ZNF175, CFHR2, STYX, OAZ1, LYRM1, TLK1, CTDSPL2, LOC100506374, SMARCA2, PROK2, LONRF1, PRAM1, COLQ, PXK, RREB1, GATA2, TMX1, ZC3HAV1L, ALDH1L2, COMMD3, RBBP5, SLC2A9, TMEM204, AEBP1,
CD93, RPUSD3, IKBKB, DIAPH1, CD8A, RHEX, LGALS12, TCAM1P, CDC42BPA, LBR, RBM12B, ICOS, PRG2, CCPG1, RSL24D1, MBOAT7, C1orf54, CD244, JAK3, RFWD3, ADGRG5, ZNF526, CACNB4, ETFDH, MC1R,
DECR1, MTFR2, DEF6, PIGN, CCDC25, DCTN4, TBC1D31, ABRACL, NNT, ACTR3, PSD2, C6orf62, AARSD1, DCP2, SNRPC, SPIDR, NLRP12, SDHAF4, CDKAL1, HAX1, SYNE3, CCT8, NARS1, CTSW, HMHB1,
TMEM160, COCH, CDC50A, SRP72, B3GALNT1, SACM1L, CACNA2D4, CASP8, NRROS, CDC73, RPS6KA2, FTCDNL1, BATF3, ADAMTS17, WDR31, FOXRED2, CENPL, NINJ2, GTPBP4, CCND3, NDST3, PAK2, PPP2R5A, ATP8B4, ZHX1,
ELOC, GCA, TPM3, TAL1, SIGLEC6, SENP6, AGO2, PPP1R15B, ZNF197, ULBP1, TIPE2

Low expression (303):
ZFY-AS1, LINC00324, USP15, PPFIA4, MAP3K13, MMP13, MTX3, WDR81, GPS2, TMEM65, EML5, PIWIL2, DYNLRB2, TEAD1, GYPE, ABHD8, SEMA3D, LOC100287896, ABHD6, PELI1, GLYR1, ABLIM2, WNT2B, GALR2, MAGEF1,
CBARP, KALRN, ITPR3, CAMSAP2, DSCAM, KCNG2, CARD14, SERTAD2, TRAV20, PKP1, PRKAG1, NSD1, H2BC17, EPB41L5, POU3F1, ACSL1, JUN, LOC728613, SLITRK3, SLC5A2, ZNF214, ACACB, EXT1, GNAT3, C2CD4C,
MED11, LINC00347, GRIA1, RCAN3, WFIKKN2, BMAL1, LOC440117, FAM110D, TMEM11, LOC100507033, LOC645321, CNN1, CIRBP-AS1, TNNI1, PCNX2, RPE65, LRATD1, ABCA5, PLD2, CLBA1, OSER1, TTC14, PCP4L1, PURG, OXT,
LLGL1, SYNE2, TUFT1, BAHCC1, SLC45A1, PFKM, RSPO1, SPTBN4, HES2, SGCA, MAPK7, CACNA1C, SCUBE1, TRMT9B, SRSF12, RGN, MEN1, MED31, LOC285692, CCDC110, LOC100507156, CCDC85A, YAE1, ZNF585A, TM6SF2,
CXCR6, HGFAC, SIX6, ABO, CCK, TTPAL, BTBD6, GLYATL2, EFCAB6, PIGR, LOC400620, LCA5L, ZHX2, CYB5D2, OTUB1, NOL10, XG, SLC30A8, SRY, CAPRIN2, IL18BP, CCDC196, HIVEP1, EPM2AIP1, RUSC2,
SRGAP3, RDH16, VMA12, VNN1, FER1L4, SLC26A11, DIPK1A, NR1D1, ZNF513, PPP2R5B, APBB3, CGNL1, PITPNM3, TLR4, FAM53A, MBL1P, SLC4A3, HMGCS2, PDGFRA, WASL, DKFZp434L192, APOA4, CCL19, SPATA42, CD209,
FCRL5, LGMN, LGALSL, ARHGAP32, CDHR5, MPZL1, ARHGEF38, ZNF514, FILIP1, CHRD, SLC19A3, ABLIM1, LINC00290, DUSP8, YAP1, PABPC5, STK32C, LSG1, TANC1, SDC1, SGPP1, CST3, FAXDC2, MLH1, IFT27,
TIGD3, CLDN20, ARPIN, HLA-DRA, ANKS1B, TUBB2A, SCN3B, H2BC3, PSMA8, FAM227B, CHRNB2, UNC13B, TRAF4, PSEN2, CACNA1G, TRIM7, FAM107A, SNPH, PLIN5, SLC13A4, SHISAL2A, MT1G, NLRP7, ATP6V0D1, TSACC,
UFSP1, PPEF1, KRTAP4-8, FMO9P, DNAAF6, MAGEB6, LOC100505853, EPHB1, DPT, SCUBE2, GNLY, SYTL5, EMC6, DYNC1LI2, AMER2, HAGLR, SEMA6D, RETREG2, LAMC1, APOBEC1, DDAH1, ODAD2, HOXB-AS3, ZFYVE28, PEX11A,
KRT10-AS1, ZNF503-AS2, POMT2, RHOBTB2, GARIN2, TPM1, GPS1, SCML1, TPH2, GABRA2, TFAP2B, GPR137, ZNF223, RASGRP4, DHRS9, PKD1L2, MORC2-AS1, KLF8, HMCN2, MINK1, ITIH6, GLT1D1, A1CF, CACNG3, DDR1,
SLC1A2, CTSV, CYP11B1, SACK1H, TRPC7, PRDM5, FBXL16, NHLH2, LSAMP-AS1, UBLCP1, STX19, KRT10, ERBB2, LGI4, LINC00317, PERP, LOC100130111, SPG7, ZDHHC23, DENND5B, THEM4, PTH1R, CLUL1, XKRX, ANXA5,
MMP28, EVI5, SLC25A2, MICAL2, CST1, PLP1, KRT9, DRG2, CECR2, RND3, CRK, CFAP73, RMDN2, DGKI, FUCA1, CFAP157, ZIC3, LOC100128176, ZSWIM1, ESX1, ZNF219, GNE, CHFR, GRIK2, LOC100652768,
FNDC4, SAMD5, LGI2
